Organism: Rattus norvegicus
Source: miEAA, GO Annotations indirect mature

microRNAs (7):
- rno-miR-130a-3p
- rno-miR-290
- rno-miR-30a-5p
- rno-miR-30b-5p
- rno-miR-30c-5p
- rno-miR-30e-5p
- rno-miR-382-5p

microRNA set: transmembrane receptor protein serine/threonine kinase activity (GO:0004675)
